Organism: Xenopus laevis
Source: Alliance of Genome Resources disease annotations
Evidence codes: IEA electronic annotation

Associated genes (1):
- vwf.L: implicated via orthology, IEA based on VWF (Hsa)

Disease: von Willebrand's disease 3
A von Willebrand's disease characterized by autosomal recessive inheritance of a severe quantitative defect or virtual absence of VWF in plasma, prolonged bleeding time, and more severe bleeding tendencies compared to the other types of von Willebrand disease that has material basis in homozygous or compound heterozygous mutation in the VWF gene which maps to chromosome 12p13.
Identifier: DOID:0111054
Synonyms: Type 3 Von Willebrand's Disease; Type 3 VWD; Von Willebrand disease III; von Willebrand disease, severe form; von Willebrand disease type 3; von Willebrand disease type III
Parent terms: is a von Willebrand's disease
